PMC6369536-LSA-2018-00228 TableS3.xlsx-Summary DEG Lists-1 615 Upregulated DEGs All Probes Up
Homo sapiens, Enrichr library Rummagene signatures

Study: PMC6369536
Set type: gene sets mined from supplementary tables of open-access papers
Resource: https://rummagene.com/

Labelled up (1574):
AAK1, AATF, ABCA1, ABCB10, ABCC5, ABCF2, ABCF2-H2BK1, ABHD12, ABHD13, ABHD2, ABT1, ACACA, ACAP3, ACO2, ACOT7, ACOT8, ACOX2, ACTN4, ADAMTS1, ADAMTS16, ADAMTS2, ADAMTS5, ADAMTS6, ADAMTS8, ADAR,
ADCY3, ADCYAP1R1, ADD2, ADGRA2, ADGRL3, ADIPOR1, ADORA2B, ADRA2A, ADRA2C, ADSL, ADSS2, AEN, AFF2, AFG3L2, AGFG2, AGPAT5, AHCTF1, AIFM1, AIMP1, AK2, AKR1C1, AKR1C2, AKR1C3, AKR1C4, AKR7A2,
AKR7A3, AKR7L, ALCAM, ALDH7A1, ALG3, ALYREF, AMBRA1, AMMECR1, ANGPT1, ANGPT2, ANK1, ANKRD16, ANKRD17, ANKRD54, ANO1, ANO5, ANPEP, ANXA1, ANXA2, ANXA2P2, ANXA6, AOPEP, AOX1, APBB1IP, APEX2,
API5, APOBEC3B, APOBEC3D, APOBEC3F, APOBEC3G, APOBEC3H, APOC1, AR, ARF1, ARF3, ARHGAP1, ARHGAP11A, ARHGAP32, ARHGAP4, ARHGEF26, ARHGEF7, ARID1A, ARIH2, ARL4C, ARSB, ASAH1, ASAP1, ASCC3, ASF1B, ASH1L,
ASH2L, ASPM, ASTN2, ATAD2, ATAD3A, ATAD3B, ATAD3C, ATAD5, ATG16L1, ATG7, ATOH8, ATOX1, ATP10A, ATP1A3, ATP1B1, ATP5F1B, ATP5MC1, ATP5PO, ATP6V0C, ATP6V1C1, ATRIP, AUNIP, AURKAIP1, AXL, AZIN1,
B3GALNT2, B3GALT2, B3GAT1, BAG2, BAG4, BAIAP2, BCL11A, BCOR, BCS1L, BGN, BICD2, BIN3, BIRC5, BLM, BMP2, BNC1, BNIP1, BOLA3, BOP1, BORA, BORCS8, BPTF, BRCA1, BRCA2, BRF2,
BRIX1, BRMS1, BUB1, BUD31, BYSL, CABLES1, CACNA1H, CACYBP, CAD, CALB2, CALD1, CAMKMT, CAND1, CARD10, CATSPER1, CAV2, CAVIN1, CBLL1, CBLL2, CBX2, CCAR2, CCDC137, CCDC15, CCDC3, CCDC59,
CCDC69, CCDC8, CCDC86, CCDC88A, CCDC97, CCNB1, CCND3, CCSER2, CCT2, CCT3, CCT7, CD14, CD22, CD2BP2, CD33, CD44, CDADC1, CDC123, CDC14B, CDC14C, CDC20, CDC23, CDC42EP1, CDCA2, CDCA3,
CDCA5, CDCA8, CDCP1, CDH11, CDK12, CDK6, CENPI, CENPL, CENPM, CENPN, CENPO, CENPW, CEP170, CEP192, CERCAM, CGREF1, CHAC2, CHAF1A, CHAF1B, CHCHD7, CHD9, CHERP, CHML, CHORDC1, CHRNA9,
CHST11, CHST3, CIP2A, CKAP2L, CKAP5, CKS1B, CLEC11A, CLINT1, CLK4, CLMP, CLN6, CLN8, CLPB, CLTB, CNDP2, CNN2, CNOT2, CNOT4, CNOT9, CNTN1, CNTRL, COA7, COG2, COL16A1, COL22A1,
COL23A1, COL5A3, COL6A1, COL7A1, COPG2, COPS6, COPS8, COX20, COX4I1, COX5A, COX8A, CPLX1, CRABP2, CRTAP, CSE1L, CSPP1, CST3, CSTF2, CSTF3, CTTN, CTU2, CUL4B, CWF19L2, CXCL12, CYB5R3,
CYB5R5, CYC1, CYP1A1, CYP2B6, CYP3A5, DAP3, DBF4, DBNL, DCAF13, DCC, DCLK1, DCLRE1C, DCPS, DCSTAMP, DDIAS, DDX1, DDX21, DDX31, DDX39A, DDX41, DDX42, DDX49, DENND1B, DESI1, DFFA,
DGAT1, DGAT2, DGKE, DGKH, DGKZ, DHDDS, DHRS2, DHTKD1, DHX29, DHX8, DIAPH3, DIMT1, DIS3, DIS3L2, DKC1, DLAT, DLC1, DLD, DLG1, DLL3, DLX1, DNAJA3, DNAJC11, DNAJC14, DNAJC15,
DNAJC2, DNAJC7, DNLZ, DOCK5, DOHH, DOT1L, DPM2, DPM3, DPY19L2, DPY19L2P1, DPY19L2P2, DPYD, DPYSL3, DPYSL4, DRD2, DSCC1, DSP, DTD1, DTL, DTYMK, DUS3L, DUSP14, DYRK1A, DYRK2, EARS2,
EBAG9, EBF3, EBNA1BP2, EBPL, ECI2, EEA1, EED, EEF1D, EEF1E1, EFHD2, EFNB2, EFTUD2, EHD2, EI24, EIF1AD, EIF2B3, EIF3A, EIF3B, EIF3K, EIF4EBP1, EIF5B, ELF4, ELFN2, ELK4, ELOF1,
ELOVL1, ELOVL2, ELP3, EME1, EMG1, EMILIN2, EMP1, EN2, ENAH, ENDOG, ENOX1, EPG5, EPHB6, EPS15L1, EPSTI1, ERG, ERGIC1, ERGIC2, ERI1, ERICH1, ESCO2, ESF1, ESPL1, ESX1, ETF1,
ETHE1, EVA1C, EWSR1, EXO1, EXOC8, EXOSC1, EXOSC2, EZH2, FAABTP, FABP4, FABP5, FABP5P3, FAH, FAM120A, FAM167A, FAM174B, FAM174C, FAM20B, FAM20C, FAM3A, FAM43B, FANCB, FANCI, FAP, FARP1,
FARSA, FARSB, FASTKD4, FAT3, FBF1, FBLN2, FBXO31, FBXO32, FBXO5, FCER2, FCRLB, FERMT1, FGF1, FGF14, FGF9, FGFBP1, FGFR2, FGFRL1, FH, FIS1, FKBP11, FKBP4, FLAD1, FLNA, FLNC,
FMN2, FN1, FNDC3B, FOSL1, FOSL2, FOXF1, FOXF2, FOXM1, FOXRED1, FPGS, FRS2, FST, FXYD5, FZD8, G3BP1, G6PC3, G6PD, GABBR2, GABRA2, GABRD, GABRE, GADD45GIP1, GAMT, GAPVD1, GART,
GATA4, GCLM, GDAP1, GDF10, GDF11, GEMIN5, GEMIN6, GEMIN7, GFER, GFM1, GFOD1, GFRA1, GFUS, GGCX, GIGYF2, GIMAP4, GINS4, GJB2, GJC1, GLE1, GLIPR1, GLRX2, GLUL, GM2A, GMNN,
GMPPB, GNAL, GNL2, GNL3L, GOLGA7, GON4L, GOSR2, GOT1, GPAA1, GPAT4, GPATCH4, GPC4, GPR107, GPR158, GPR50, GPS1, GPX3, GREM1, GRIA3, GRINA, GRM8, GRP, GRPEL1, GRWD1, GSR,
GTF2F2, GTF2H1, GTF3C2, GTF3C5, GTPBP4, GULP1, HABP4, HACD1, HAS2, HASPIN, HAUS7, HAUS8, HCCS, HDAC2, HDLBP, HEATR1, HEATR3, HFE, HGH1, HHIPL2, HIPK2, HIRIP3, HIVEP3, HLF, HM13,
HMGA2, HMOX2, HNRNPAB, HNRNPC, HNRNPCL1, HNRNPCL2, HNRNPCL4, HNRNPF, HNRNPU, HOMER3, HOPX, HP1BP3, HPDL, HPRT1, HPS1, HPS5, HRH2, HS3ST3A1, HS3ST3B1, HS6ST2, HSPA14, HSPA4, HSPA9, HSPB1, HSPBP1,
HSPD1, HSPE1, HSPH1, HTRA3, IBA57, ID2, IDH3A, IER3IP1, IER5L, IFFO2, IFI30, IGF2BP1, IGFBP6, IKBKG, IKZF3, IL1RAP, IL1RAPL2, IL24, IL2RB, ILF3, IMP4, INF2, ING3, INHBB, INTS9,
INVS, IPO11, IPO4, IPO5, IPPK, IRGQ, IRX1, ISG20L2, ISM1, ISOC2, ITFG1, ITGB3, ITPRIPL1, JAK1, JARID2, JMJD6, JPH1, JPT1, KAT6A, KBTBD11, KBTBD4, KBTBD7, KCNC3, KCNG3, KCNK2,
KCNK5, KCNN3, KCNN4, KCNQ2, KCTD5, KDELR3, KHDRBS1, KHDRBS3, KIAA1755, KIF13A, KIF18A, KIF18B, KIF1A, KIF20A, KIF20B, KIF22, KIF2C, KIF7, KIFC1, KIRREL2, KISS1, KITLG, KLHL18, KLHL21, KLHL29,
KMT2D, KPNA2, KPNB1, KRR1, KRT7, KRTCAP2, L3MBTL4, LACTB2, LAGE3, LAMA4, LAPTM5, LARP1, LARP4, LAS1L, LBH, LCTL, LENG1, LEPROTL1, LETM2, LGALS1, LGR5, LHFPL6, LIN9, LLPH, LMF1,
LMNA, LMNB2, LPAR3, LRIG3, LRRC15, LRRC47, LRRC59, LRRFIP1, LRWD1, LSM1, LSM11, LSM7, LTO1, LTV1, LYAR, LZTS1, MAD2L1, MAGEA1, MAGEA10, MAGEA11, MAGEA12, MAGEA2, MAGEA2B, MAGEA3, MAGEA4,
MAGEA6, MAGEA8, MAGEA9, MAGEA9B, MAGOH, MAGOHB, MAK16, MALSU1, MAMDC2, MANEAL, MAP2K3, MAP3K12, MAP7D3, MAPKAPK3, MBOAT2, MCAM, MCFD2, MCM10, MCM4, MCPH1, MCTS1, MCUR1, MDFIC, MDH2, MEAK7,
MECP2, MED13, MED25, MED26, MED27, MED4, MED8, MEIOB, MEOX2, MEPCE, MEST, METAP2, METRNL, METTL13, METTL26, METTL9, MFAP2, MFAP3L, MFN2, MFNG, MGP, MIA, MICAL2, MICAL3, MICALL1,
MICOS13, MID1, MIEF1, MIMS1, MIS18A, MKI67, MLLT10, MLX, MMACHC, MME, MMP19, MN1, MON1A, MPC2, MPHOSPH10, MPND, MPP1, MPRIP, MPZL1, MRAP, MRAP2, MRPL12, MRPL15, MRPL17, MRPL20,
MRPL21, MRPL24, MRPL27, MRPL35, MRPL37, MRPL4, MRPL41, MRPL46, MRPL50, MRPL55, MRPL57, MRPS11, MRPS12, MRPS14, MRPS16, MRPS18A, MRPS25, MRPS28, MRPS30, MRPS34, MRPS7, MRS2, MRTFA, MRTO4, MSH2,
MSI2, MSRA, MSRB3, MSTO1, MTBP, MTCH2, MTFR1, MTFR2, MTG2, MTHFD1L, MTLN, MTPAP, MTR, MTX1, MYADM, MYBBP1A, MYBL1, MYO10, MYO19, NAA10, NADK, NAF1, NALF2, NAP1L3, NAPA,
NAPRT, NAT1, NAT10, NAT2, NAXE, NCAPD3, NCAPG, NCAPH, NDC80, NDST1, NDUFA1, NDUFA10, NDUFA11, NDUFA3, NDUFA6, NDUFAF3, NDUFAF4, NDUFB10, NDUFB11, NDUFB7, NDUFS3, NDUFS7, NEDD9, NENF, NETO2,
NF2, NFASC, NFATC2, NFKBIB, NFRKB, NFYC, NGFR, NHP2, NID1, NIPAL4, NKIRAS2, NKRF, NLRP3, NME1, NMNAT2, NMT1, NOC2L, NOC4L, NOCT, NOL11, NOL12, NOL7, NOL8, NOL9, NOLC1,
NOMO1, NOMO2, NOMO3, NOP16, NOP58, NOP9, NOX4, NPRL3, NPTX2, NR2F2, NRF1, NRG1, NRK, NSD3, NSDHL, NSF, NSRP1, NTMT1, NUDCD1, NUDT19, NUDT5, NUF2, NUFIP1, NUP155, NUP188,
NUP214, NUP43, NUP62, NUP98, NUPR1, NVL, OBI1, ODAD2, ODR4, OGFOD3, OLFM2, OLIG2, ONECUT2, ORC1, ORC5, OSBPL8, OSCAR, OXCT1, PA2G4, PACRGL, PACSIN2, PAG1, PAK1IP1, PALM2AKAP2, PAM16,
PANK2, PAPOLG, PAPPA, PARP1, PARVA, PAWR, PAX1, PAX7, PBK, PC, PCDH9, PCDHB10, PCDHB9, PCOLCE, PDAP1, PDE12, PDE6D, PDE7A, PDE8B, PDLIM5, PDPN, PDS5A, PDS5B, PDSS1, PDZRN3,
PEA15, PER2, PES1, PEX14, PFDN6, PFKP, PGM2, PGP, PHAX, PHB1, PHF5A, PHLDA2, PHTF2, PIGF, PIGK, PIGP, PIK3R1, PINLYP, PINX1, PIP4K2A, PITHD1, PITRM1, PITX1, PKMYT1, PLA2G5,
PLA2G7, PLD6, PLEC, PLK3, PLOD3, PLPBP, PLPP3, PLPP4, PLTP, PLXDC2, PLXNA2, PLXNA4, PMS1, PMVK, PNMA8A, PNO1, PNPO, PNPT1, PODXL, POFUT1, POFUT3, POLA2, POLD1, POLD3, POLDIP3,
POLE3, POLQ, POLR1A, POLR1F, POLR1G, POLR2D, POLR2F, POLR2L, POLR3A, POLR3D, POLR3H, POLR3K, POP1, POP4, POP7, POU3F2, PPAN, PPAN-P2RY11, PPARD, PPARGC1B, PPIE, PPP1R12A, PPP1R12B, PPP1R1A, PPP2CA,
PPP2R2A, PPRC1, PRADC1, PRAG1, PRC1, PRCC, PRDM16, PRELID1, PREP, PREX2, PRKCE, PRKDC, PRMT1, PROSER2, PRPF18, PRPF19, PRPF31, PRPF38A, PRPF4, PRPF40A, PRPS1, PRR11, PRR16, PRR5L, PRR9,
PRRC2C, PRRX1, PRRX2, PRSS23, PSMB3, PSMC3, PSMC3IP, PSMC4, PSMD1, PSMD12, PSMD3, PSME3, PSMG2, PSPC1, PSTPIP2, PTBP1, PTGES, PTGR1, PTGS1, PTHLH, PTK2, PTK7, PTPN14, PTPN2, PTPRF,
PTPRG, PTPRZ1, PUF60, PUM3, PURA, PUSL1, PVR, PWWP2A, PYCR2, PYCR3, PYGB, PYROXD1, QPRT, QTRT1, R3HCC1, RAB2A, RAB3GAP2, RABEPK, RAD18, RAD54B, RAMP1, RANBP17, RANGAP1, RARS1, RASAL2,
RASL11B, RBFA, RBL1, RBM10, RBM12B, RBM14, RBM14-RBM4, RBM17, RBM24, RBM26, RBM27, RBM28, RBM33, RBM34, RBPMS, RBX1, RC3H2, RCAN1, RCC1, RDH13, RECQL4, REEP4, RERE, RFC3, RGS20,
RGS4, RGS5, RIDA, RIOK1, RIOK2, RMND5B, RNASEH1, RNASEH2A, RNASEH2B, RNASEH2C, RNF113A, RNF130, RNF152, RNF40, RNF6, RNGTT, RNPS1, RP9, RPF2, RPL13, RPP38, RPP40, RPRD1A, RPS19BP1, RRAS2,
RRM1, RRP12, RRP15, RRP36, RRP7A, RRP7BP, RRP8, RRP9, RRS1, RSBN1L, RSL1D1, RSPO2, RSU1, RTL9, RTTN, RUNX1T1, RUVBL2, S100A4, S1PR3, SAE1, SALL3, SART3, SATB2, SAXO6, SBSN,
SCAF11, SCAF4, SCAMP3, SCARA3, SCARA5, SCARB1, SCFD2, SCLT1, SDC1, SDC2, SDCCAG8, SDF2L1, SDF4, SDHAF2, SEC14L1, SEH1L, SELENOI, SEMA7A, SENP3, SEPHS1, SERINC2, SERPINB2, SERPINB7, SERPINE1, SERPINF1,
SERTAD4, SF3A2, SF3A3, SFRP1, SFT2D2, SFXN2, SFXN4, SGCD, SGF29, SGMS2, SH2D4A, SH3BP4, SH3TC2, SHC1, SHCBP1, SHISA2, SHISA9, SHLD1, SHPK, SIGLEC6, SIRPA, SIRPB1, SIRPG, SKA3, SKIC8,
SKP2, SLC10A3, SLC12A9, SLC16A2, SLC16A7, SLC19A1, SLC22A4, SLC25A11, SLC25A15, SLC25A32, SLC25A44, SLC2A13, SLC30A1, SLC35A4, SLC35D1, SLC35F1, SLC35F5, SLC35G1, SLC37A2, SLC38A10, SLC39A3, SLC41A1, SLC4A1AP, SLC4A4, SLC52A1,
SLC52A2, SLC67A1, SLC7A2, SLC8A1, SLC9A1, SLCO5A1, SLIT2, SLITRK2, SMAD5, SMAD6, SMAD7, SMCHD1, SMDT1, SMG1, SMG9, SMIM13, SMIM7, SMUG1, SNAI2, SNRNP25, SNRPD1, SNU13, SNX8, SOCS5, SOD1,
SON, SORBS2, SOS1, SOWAHC, SOX13, SOX8, SPAG5, SPARC, SPATA13, SPATS2, SPATS2L, SPC24, SPC25, SPDL1, SPEN, SPHK1, SPOUT1, SPRTN, SPRYD4, SPTLC1, SPTY2D1, SRA1, SRCAP, SRFBP1, SRGAP1,
SRM, SRRD, SRSF10, SRSF7, SSR4, ST3GAL1, ST3GAL4, ST6GALNAC4, ST8SIA2, STARD13, STEAP1, STEAP1B, STEEP1, STIP1, STK17B, STK24, STOML1, STRA6, STXBP6, SUCLG1, SUFU, SUGT1, SUN3, SURF2, SURF6,
SUSD4, SUV39H1, SUV39H2, SVIP, SWI5, SYMPK, SYNCRIP, SYNGR1, SYNJ1, SYNRG, SZRD1, SZT2, TACC1, TACO1, TADA2A, TAF5L, TAFA4, TAFA5, TAGLN2, TAGLN3, TALDO1, TARBP2, TBC1D30, TBC1D31, TBCD,
TBCE, TBK1, TBL3, TBX2, TBX3, TCEA1, TCF25, TCF7, TCOF1, TEAD4, TEF, TENM2, TERF2, TEX15, TEX261, TFAP2A, TFB2M, TFIP11, TFPI2, TGFB1, TGFB2, TGFBRAP1, TGS1, THADA, THAP4,
THBS2, THG1L, THRAP3, TICRR, TIMM10, TIMM13, TIMM17A, TIMM22, TIMM23, TIMM23B, TIMM29, TIMM50, TIMM8A, TIMM8B, TIMP1, TIMP2, TIPIN, TK1, TKT, TLE1, TMC7, TMCO6, TMEM120A, TMEM132E, TMEM147,
TMEM14B, TMEM14C, TMEM14DP, TMEM14EP, TMEM163, TMEM178B, TMEM201, TMEM255A, TMEM64, TMEM80, TMTC1, TNFRSF10A, TNFRSF10B, TNFRSF10C, TNFRSF10D, TNFRSF11A, TNFRSF21, TNPO1, TNPO3, TNS1, TOMM22, TOMM40, TOP1MT, TOR1AIP2, TP53I11,
TPM3, TPR, TPRKB, TRAPPC4, TRAPPC5, TRHDE, TRIM24, TRIM35, TRIM58, TRIO, TRMT1, TRMT6, TROAP, TRRAP, TSFM, TSLIG3A, TSN, TSPAN12, TSPAN4, TTC4, TTC7A, TTF1, TTI2, TTPA, TUBA4A,
TUBB3, TUBB4B, TUBG1, TUFM, TUNAR, TVP23B, TVP23C, TVP23C-CDRT4, TWIST2, UAP1, UBA2, UBE2L3, UBE2L5, UBE2Q1, UBE3C, UBE3D, UBL3, UBQLN4, UCHL5, UCK2, UGGT2, UNC5A, UNC5B, UNC5D, UPF2,
UPF3B, UQCC3, UQCRQ, URB1, USP14, USP15, USP16, USP24, USP36, USPL1, UTP14A, UTP14C, UTP15, UTP23, UTP25, UTP4, UTRN, VARS1, VASN, VCPIP1, VDAC3, VGLL3, VMA21, VPS26B, VPS37A,
VRK1, VSTM4, VTI1A, WDCP, WDR1, WDR12, WDR43, WDR46, WDR5, WDR74, WHAMM, WNK4, WNT10B, WNT7A, WRN, WWC1, WWP2, XKRX, XPNPEP3, XPO4, XPO6, XPO7, XRCC1, XRCC6, XYLB,
XYLT1, YDJC, YEATS2, YIF1A, YIF1B, YRDC, YTHDF3, YY1AP1, ZBTB2, ZBTB6, ZC3H13, ZC3H7B, ZCCHC10, ZDHHC24, ZFC3H1, ZFP36L2, ZHX1, ZIC3, ZMAT2, ZMYND11, ZNF107, ZNF208, ZNF275, ZNF280C, ZNF354B,
ZNF365, ZNF367, ZNF407, ZNF451, ZNF488, ZNF526, ZNF574, ZNF592, ZNF593, ZNF598, ZNF638, ZNF668, ZNF670, ZNF696, ZNF703, ZNF729, ZNF878, ZNF91, ZNF99, ZNHIT1, ZNHIT6, ZNRD2, ZUP1, ZW10
